# heteroduplex formation

Organism: Aspergillus nidulans FGSC A4
Source: Gene Ontology annotations
Aspect: biological process
Evidence codes: IEA electronic annotation

The formation of a stable duplex DNA that contains one strand from each of the two recombining DNA molecules.

Genes annotated directly (1):
- ANIA_01237 (recombinase RAD51): involved in, IEA

Identifier: GO:0030491
Parent terms: is a DNA metabolic process
